Organism: Homo sapiens
Source: Enrichr library PFOCR Pathways 2023
Set type: genes read from a pathway figure of a published paper
Resource: https://pfocr.wikipathways.org/

Genes (16):
- AKR1C1 (aldo-keto reductase family 1 member C1)
- AKR1C18
- AKR1C2 (aldo-keto reductase family 1 member C2)
- AKR1C21
- AKR1C3 (aldo-keto reductase family 1 member C3)
- CYP17A1 (cytochrome P450 family 17 subfamily A member 1)
- CYP19A1 (cytochrome P450 family 19 subfamily A member 1)
- HSD17B6 (hydroxysteroid 17-beta dehydrogenase 6)
- HSD3B1 (hydroxy-delta-5-steroid dehydrogenase, 3 beta- and steroid delta-isomerase 1)
- HSD3B2 (hydroxy-delta-5-steroid dehydrogenase, 3 beta- and steroid delta-isomerase 2)
- HSD3B3
- HSD3B6
- SRD5A1 (steroid 5 alpha-reductase 1)
- STAR (steroidogenic acute regulatory protein)
- UGT2B1
- UGT2B17 (UDP glucuronosyltransferase family 2 member B17)

Set: PMC3815562 F1
Study: PMC3815562
